catecholaminergic polymorphic ventricular tachycardia
Saccharomyces cerevisiae S288C, Alliance of Genome Resources disease annotations

A heart conduction disease characterized by adrenergically induced ventricular tachycardia manifesting as syncope and sudden death during exercise, stress or catecholamine infusion without the presence of structural cardiac abnormalities.

Identifier: DOID:0060674
Synonyms: bidirectional tachycardia induced by catecholamines; catecholamine-induced polymorphic ventricular tachycardia
Parent terms: is a monogenic disease; is a heart conduction disease; is a Ventricular Tachycardia
Child terms with annotated genes: catecholaminergic polymorphic ventricular tachycardia 3 (1); catecholaminergic polymorphic ventricular tachycardia 4 (1); long QT syndrome 16 (1)
Evidence codes: IEA electronic annotation

Associated genes (1):
- FPR1 (peptidylprolyl isomerase FPR1): implicated via orthology, IEA based on Fkbp1b (Mmu)

Further genes annotated to more specific terms (2):
CMD1 TSC13
